Organism: Danio rerio
Source: Gene Ontology annotations
Aspect: molecular function
Evidence codes: IEA electronic annotation; ISS sequence or structural similarity

Genes annotated directly (1):
- abcd1 (ATP binding cassette subfamily D member 1): enables, ISS; IEA

GO term: very long-chain fatty acyl-CoA hydrolase activity
Catalysis of the reaction: a very long-chain fatty acyl-CoA + H2O = a very long-chain fatty acid + CoA + H+. A very long-chain fatty acid has an aliphatic tail containing more than 22 carbons.
Identifier: GO:0052817
Parent terms: is a fatty acyl-CoA hydrolase activity
